# Foxf1 (forkhead box F1) (part 3 of 4)

Organism: Mus musculus
Source: GTRD 18.06
Method: at least one ChIP-seq meta-cluster of the factor in the promoter, -1000 to +100 bp from the transcription start site

Bound genes, continued:
Pdia3, Psme3, Pnpla8, 4930573C15Rik, Lcorl, Arsk, Gm29394, Zfp110, Mb21d2, Kif2c, ENSMUSG00000107329, 9230114K14Rik, Ubxn6, Vps37c, Fbxw5, Creb5, Jade3, Lrrc1, H1f4, H2ac25, Hes6, Clasrp, Apobec1, ENSMUSG00000105408, Osbpl8,
Epb41l1, Nrxn3, Pfkfb1, Hdac2, Tacc1, 4930425K10Rik, Igf2bp3, Dnajc7, Gm12951, Ptpn1, Cxcr4, Ndufb2, Brpf1, Dctn4, Cutal, Arhgef11, Gpn1, C1qtnf12, Zdhhc20, Pigb, ENSMUSG00000096851, Gstm1, Snora78, Prkaca, BC006965,
Nos3, ENSMUSG00000097154, 2810408A11Rik, ENSMUSG00000070632, Cnot6, Tbc1d22a, Atp13a3, ENSMUSG00000098328, Zfp36, Atp8b3, Gm11496, Bmp4, Stoml2, Slc10a7, Ercc6l2, Fbxo45, Dmac2, Cdc37, Chchd5, Plpp1, Arpc4, Gm24355, Lmf2, ENSMUSG00000093507, Smim11,
ENSMUSG00000105784, Pald1, Prpsap1, Dgki, Gm37372, Gja5, Galk1, Lhfpl6, 4930578M01Rik, Dstyk, ENSMUSG00000092664, Glis3, Ppfibp1, Ncaph2, Dync2i1, Gm15747, Ttc13, Dysf, Mpdu1, Clca3a1, Numb, Exoc3, Slc26a2, Shoc2, Nfx1,
Zfp451, AU041133, Gm23340, Rassf5, Cep131, Gm11767, Usp54, Myct1, Lpin2, ENSMUSG00000102336, Tmem263, Ankrd17, Tmem168, Slx9, Prkab1, Sar1b, Abt1, Camk2d, Lypla2, Mrpl19, Prrc1, Scarf2, Mvk, Srd5a1, Asb1,
Mir6917, Gm25244, ENSMUSG00000089889, Nob1, Herc6, Gm37322, Eola1, Pdlim1, Nemp2, Ccdc186, Usp32, Nktr, Itga6, ENSMUSG00000105014, Rcn3, Rcc1, Recql4, Mzt1, Mark3, Dcaf7, ENSMUSG00000085027, Zwilch, Hnrnph2, Uqcc5, Dynlt1c,
Psd3, ENSMUSG00000074357, Rpl36al, Klhl24, Wls, Gm28198, Rps6kb1, Rbx1, Rgs3, Tmem214, ENSMUSG00000089622, Tm4sf1, Ca2, Chfr, Tgm2, Gucy1a1, Ankrd44, ENSMUSG00000053121, Cers6, Tmem242, Rnf7, Psmb3, Fam50a, Tut7, Fam234b,
Atpaf2, Zfp68, ENSMUSG00000099632, Ptafr, Axin1, Cntd1, Prickle2, Kctd20, Irf2bp1, Copz2, Fam171a1, Cnih1, Cass4, Csf1, Dnajb9, Fxyd1, P4ha1, Akr1e1, Ttpal, Carnmt1, Lgals3, Dusp23, Hspg2, Gm43703, Ubac2,
Dr1, Pxdn, Slc25a35, Gm36999, Ppp5c, Snx15, ENSMUSG00000085517, 1700001D01Rik, Fosl2, Nsfl1c, Blm, Mks1, Agt, Tbc1d7, ENSMUSG00000097019, Smim26, Oxnad1, Bach1, Apc, Fzd5, Tob1, Psmb4, Aph1a, Hycc2, ENSMUSG00000086292,
Lcor, Zfp512, Slc4a7, Cyp20a1, Dvl2, Cfap45, ENSMUSG00000105396, Creb3l3, Tcp11, Rer1, Prdm2, Ccm2, Dync2li1, Atp5me, Etfdh, Mcm8, Cirsr, Gm37908, Ppp4r3b, Gm23639, AI429214, Cdca5, Bmpr1b, Psme3ip1, Tmem154,
Wnk1, Irag1, Kat7, Ralgps2, Snx16, Fance, Ctso, Arpc1b, Gm15181, Gm25855, Dnm2, Zfyve21, Pigbos1, Mier3, Mir1953, Cct6b, Atosa, Gm42957, Ndufa7, Art4, Msh5, Gtpbp4, Rnf40, Nfkbib, 1700009J07Rik,
Farp2, Ahdc1, 2700099C18Rik, Arhgap6, Gm24044, Mlec, Wdr1, Chst15, Tmem18, Gzf1, Klhl26, Snrpe, C030018K13Rik, Eif3e, Iqcc, Snord55, Hnrnpf, Msantd7, Mx2, Frmd8, Cysltr2, Mettl2, Uqcrfs1, Maged1, 1600023N17Rik,
Tmbim1, ENSMUSG00000096764, Prpf38b, Socs1, Arfgef1, Dennd4c, Inpp5a, Ankrd13c, Ing4, Hps4, ENSMUSG00000089785, Rtl8b, Mnat1, Mir484, Lgals12, 8030442B05Rik, Gm43852, Mif, Gm12992, Nup98, Bola1, Gnaq, Prkce, Lrrfip1, Actl6a,
D2hgdh, Sertad1, Dnmt3l, Ogdh, Tomm6, Yars2, Wdr77, Dph7, Tbl3, Gm8041, Ubac1, Nox1, Smcr8, Ssc4d, Prpf40b, Gm12111, Tmem229b, Ginm1, Gla, Matcap1, Pcdh1, Aurkaip1, Mtfmt, Mylk, Msl3,
Anp32e, Acot7, Cherp, Arl3, Ifrd1, Sparc, Susd2, Dcaf8, Oaz2, Aldh7a1, ENSMUSG00000084969, Ghdc, Fam221b, Snrnp48, Tbc1d2b, D830026I12Rik, Cdkl5, Zfp874a, Snai1, Gmds, Topors, Bbx, Snx2, P3h1, 9930012K11Rik,
Chmp3, Mansc1, Dcp1a, Ep300, Tomm7, Nol12, Abhd13, D3Ertd751e, 4930502E09Rik, Tmem132a, Oxsm, Vps29, Xpot, Gon7, 4933439C10Rik, Rsf1os2, Spart, Lsm14a, 4931406G06Rik, Prdm15, Chchd1, G3bp1, Six4, Oip5os1, Mogs,
1110059G10Rik, Crot, Ubl7, Slc4a1ap, Pla2g6, Nol4l, Heatr5a, Rasef, Nfatc2ip, Gm20604, Zfp939, Il4ra, Tmem63b, Lmo4, Gbp4, Glo1, Tango2, Atp5pd, Gak, Tsr1, Ephb3, Epm2aip1, Orai3, Zw10, F2r,
Usp45, Hotairm1, Mtif3, Zfr, Mex3d, Icam2, Fhod1, Pced1b, Stat3, Elapor2, Ppp1cc, Hadhb, Dhx34, Gapdh, Zfp27, Tmem184a, Rasl11b, Tnk2, Egflam, E2f4, Slc25a16, ENSMUSG00000052241, Sars2, Cdr2l, Abhd18,
Sepsecs, Mcee, Mamld1, Zfat, ENSMUSG00000065037, Gm14635, Btbd19, Efemp2, ENSMUSG00000081528, Pbxip1, Gemin7, Fam76a, Asph, ENSMUSG00000087066, Rai14, Plekhm1, Ifnar2, Chd9, Dspp, Polr2f, Ndrg1, Lman2l, Gm37342, Canx, ENSMUSG00000072660,
Jmjd7, Rtel1, Rnf187, Ryr1, Snora26, Lmntd1, Cmip, Ywhaz, Bccip, Pex2, Hic2, Cbr2, Zmat1, Rab33b, Haus2, ENSMUSG00000085361, Sos1, Tdp1, Exoc6, Dmd, Cdk2ap2, Gorasp2, Abhd17b, Znhit6, Trim24,
Ackr2, Tyro3, Ca14, Ube2q1, Grhpr, Rabggtb, Trappc6a, Dusp16, Pygb, Zfp598, Col3a1, Ctnnd1, Gys1, Gpnmb, F8, Mettl25, Exosc7, Akr1b1, Tns2, Jun, Tubgcp6, Tnfrsf25, Col4a5, Zfp954, Lin52,
Dnajc18, ENSMUSG00000087276, Klf13, Arhgef18, Ndufa3, Dicer1, Prdx5, Rtcb, Olfml3, Atp5mk, Trmt1, 1700125G22Rik, Gm22595, H2ac13, Rnf11, Rras, Cops6, Klhl15, ENSMUSG00000086340, ENSMUSG00000096807, Ahnak, Nck1, Crmp1, Snrnp200, Snx29,
Acot13, Lrrc51, Tada2a, Tmed3, Slc23a2, Zfp64, Psph, Ilrun, Pcm1, Smg8, Mtx2, Psat1, Gm16096, Cep128, Ccdc86, Hspa4, Lipt2, ENSMUSG00000074398, Luzp1, Sh3rf1, Ufl1, 4930577N17Rik, Ptpru, Hdgfl3, Rpl4,
Gm26600, Zfp521, Ccdc117, Rab34, Pwwp3b, Ankrd55, Tnip2, Fabp5, Pa2g4, ENSMUSG00000101888, Wipi1, Grsf1, Mir6414, Stx17, Efhb, Asb8, Mon1a, Cenpx, Eva1c, Ctsd, Psmc3ip, Gm20705, Prr15l, 1700003D09Rik, Ier5,
Pdcl, Slc25a32, ENSMUSG00000056418, Tmem51os1, Tbc1d10a, Slc25a28, Tbxas1, Map7d1, ENSMUSG00000096957, Isoc2a, Srp72, Gatb, Nit1, Slc15a4, Rnf13, Pfkfb4, Ralgapa2, Pex19, Pxk, ENSMUSG00000097868, Gimap1, Dnm1, Orai1, ENSMUSG00000099233, Zmym3,
Ect2, Gm25794, Men1, ENSMUSG00000074981, Hsd17b4, Wdr45b, Gm11468, Fbxo36, Zfp111, Gm43791, Wrap73, Zeb1, Slx1b, Pip5k1c, ENSMUSG00000064450, Arhgap17, Cdc40, Alas1, Rnf216, Tk1, Alg14, Gm9958, Ptges2, Zmat3, ENSMUSG00000092345,
Rps11, Frg1, Rpn2, Usp29, Frem1, Plekhm3, Cog4, Gm36017, Inpp4b, Plcl1, Cdk18, Ctps1, Hsd3b7, Daxx, Scly, AI661453, Eif3f, Lox, H2ac4, Lztr1, Mir5627, Defb45, Pank4, Ddx27, Ensa,
Pitpna, ENSMUSG00000106508, Lrr1, Bcat2, Bltp2, Rps2, Mrpl48, ENSMUSG00000092724, Golga1, Fbxo46, Kantr, Rnf113a1, Zbtb24, Jmjd4, Slc12a2, Ctla2b, Pkd1, Nudt4, Rabgap1l, Txndc12, Usp47, H1f3, Rlim, C230037L18Rik, Ublcp1,
Bcl7a, Cog1, Gcn1, Ilkap, Chd6, H2ac14-ps, Pam, Faap20, Iffo1, Cdan1, Tanc1, Ism1, Sdad1, Mir6368, Dock1, Strbp, Tmem216, Gm13563, Ubr4, ENSMUSG00000099098, Sec24b, Camk2g, Ctdsp1, Nde1, BC004004,
Ncapd2, Tsc1, Gm28386, 1810044D09Rik, Gm43173, Tmx4, Tspan18, Azin2, Zfp87, Fez2, Ccdc78, Pex5, Socs2, Ccn2, Ca7, Gm49359, ENSMUSG00000082512, ENSMUSG00000089241, Arhgef15, Mef2a, Pgbd1, Strip1, Sidt2, Cldn13, Nxpe2,
Selenbp1, Bicdl1, Brox, Khdc4, Alg9, Gbf1, ENSMUSG00000062284, Ctnnbip1, Tatdn1, ENSMUSG00000088066, Eif4e2, Cbr1, Crtc2, Mir6357, Uros, Snx30, Gm47279, Nploc4, Usb1, Nsl1, Zfp141, Sphk2, Ldlr, Gstm7, Iffo2,
Pja1, Nsun4, Josd1, Sppl3, Zc3h6, Slc48a1, Dync1h1, Tppp3, Rab13, Casp4, Colec10, Ppa1, ENSMUSG00000040195, Gm29008, Gm37510, Cisd1, Lactb2, Ripor3, Tex14, Ric1, Rpl36a, Gmcl1, Marchf6, Zfp324, Lgals3bp,
ENSMUSG00000085080, Gm28747, Zmiz1, Zfp133-ps, Eral1, Gm17482, Kcng4, Gabrp, Nbl1, Traj30, Stn1, Pspc1, 4930558J18Rik, Echs1, Ncoa3, Gm8183, Cdc25a, Gm43267, Mir92b, Nif3l1, Emc4, Naa60, Ube2t, Ndufaf2, Mpz,
Spg7, 2810429I04Rik, Pi4k2b, Fig4, Kifap3, Grb2, Zfp933, Sc5d, Hspa1a, Abl2, Gm527, Samd14, Mrpl2, Mir5133, Tipin, Stab2, ENSMUSG00000086827, Tceal8, Tbrg4, Ppp2r2a, Cacnb1, Arglu1, Slc71a2, Pou6f2, Gm16283,
ENSMUSG00000064489, Stard13, Gm13470, Invs, Adprs, Jmjd1c, Extl2, Met, Rock2, Cd24a, Pheta1, Utp18, Nrg3os, Rpl22l1, Slc39a1, Mir3091, Mospd3, Kansl2, Ndufa8, Gm26533, Ptbp2, Ttc4, ENSMUSG00000102766, Gm37170, ENSMUSG00000107112,
Mm2pr, Mib1, Ubb, Art3, Trpm7, Atmin, Cep170b, Acadl, Fam234a, Gde1, Sec24c, Gm24203, Ifitm3, Ciao1, Wdr48, Klf7, Oit3, Brap, Romo1, Cimip6, Hmgn1, Stat6, Mir2861, Hoxa4, Cttnbp2,
Paqr8, Rlig1, Ppp2r5d, BC025920, Cdc37l1, Tnfsf12, ENSMUSG00000099111, Cep41, Ido2, Fam3d, Mir7045, Edem3, Pkd2l2, C1ql1, Gm37609, Kif1b, Fam222a, ENSMUSG00000097117, Gm38118, Cox20, Nle1, Cenpq, Ralgapa1, Gm12258, Il34,
Mapk8, Lig4, Lrriq4, Aacs, Fam13a, Kcna3, Gm10069, Xylt1, Gm37240, Chmp7, Gm27021, Dnai4, Bcl10, Axin2, Rbks, Cdkn1a, Ccdc121rt3, Hspb1, Cnnm4, 3110045C21Rik, Coro7, Gm20449, Cyp4b1, Rab11fip1, Il2,
Washc5, Gfus, Tfrc, Ssr3, Cmtm4, Gm37542, Fam3c, Arf5, Dnai2, Lamtor5, Tnfrsf21, Gm23119, Pqbp1, Stim2, Ap3d1, Sspn, Imp4, Mrpl35, Dcakd, Cd300e, Casz1, ENSMUSG00000097376, Setd4, Uqcr10, ENSMUSG00000097699,
Zfp820, Pcdhgc4, Crebzf, Cdk16, ENSMUSG00000087578, Cspp1, Klhl7, Ptprg, Mttp, Chaserr, Gm37580, Rcor3, Tmem11, Tnik, Spcs3, Ska2, ENSMUSG00000100691, Elp4, Tm9sf3, Yap1, Tigar, H4c6, 1810030O07Rik, Esyt2, Syt11,
Rnf123, Dnaaf5, Nfkbiz, Cilk1, ENSMUSG00000085666, Zfp664, Zfp511, Mphosph8, Dcaf13, H3c7, ENSMUSG00000087458, Tecpr2, ENSMUSG00000096970, Exoc8, Six1, Ctxn1, Mxi1, Riox1, Gm28496, Porcn, Ext1, Nanos1, ENSMUSG00000092675, Cog7, Gm826,
Ost4, Sulf1, Parp11, Lpar3, Ece1, Plekhg2, Pitpnm3, Smarcc2, ENSMUSG00000005983, Mir5625, Scarb2, Gle1, Ccnf, Plb1, Mapkap1, Slc26a9, Gfra1, Ahsa1, Ube2m, Pan2, Egln1, Dynll1, 2300009A05Rik, ENSMUSG00000100320, Marveld1,
Spdye4b, Gm12981, Trf, Snx25, Pgp, Shb, ENSMUSG00000092626, Cntrob, ENSMUSG00000106744, Txndc15, Marchf8, Cab39, Hmgcs1, Gm13362, Adipor2, Klf2, Nin, Uck2, Cd320, Cdk13, Trmt2a, Traj21, 4930483J18Rik, Rnf149, Neb,
Poll, Camk1d, ENSMUSG00000098537, Cuedc2, ENSMUSG00000079036, Plxna3, Mea1, Dtymk, Pcnx3, Lepr, Jph2, Nat10, Fto, Ppie, Birc2, Tia1, Tollip, Timm22, Ift172, Rnf215, Wdr25, Plekha4, Fntb, Cyb5r4, Pomt1,
ENSMUSG00000086600, Fbf1, Ctla2a, Pear1, Mrps35, Rasgrp4, Tom1l1, Ppif, Gm36979, Gpatch1, Slc39a9, Abtb3, Akr1c13, Gm25337, H2ac19, Reps2, ENSMUSG00000106952, Ext2, Klhl11, Cemip2, Dhx15, Zfp526, Zfp715, Tnfsfm13, Harbi1,
Vsir, Ccpg1, Ift54, Col6a3, Med20, Snapc1, Cdkn2d, Mtmr14, Gm11520, Orai2, Ldlrad3, Pard6b, Zranb2, Mettl9, Tbp, Xrcc1, Tnfrsf9, Tmtc1, Adrb2, Ier2, ENSMUSG00000099958, ENSMUSG00000092949, Nup214, ENSMUSG00000087621, Polr2g,
Plcxd2, Wtap, Rps3a1, Rmnd5a, Recql5, Lbp, Rorc, Ccdc71, Mllt10, Zfp354b, Med12, Samsn1, Auh, A930001C03Rik, Wasf1, Jagn1, Fh1, Gm11335, Fcf1, Stx16, Mmadhc, Trim62, Rtp3, Acadm, Gsk3b,
Pigh, Fam219b, H3c10, Sgk1, ENSMUSG00000097377, Snapc4, Acin1, Ate1, Trib2, Elf3, ENSMUSG00000102834, Ypel1, Zfp408, Ints2, Sf1, Farp1, Cd63, Ptprf, Ehd2, Pet100, Ankrd28, Nupr1, Ccdc124, Fzd6, ENSMUSG00000099219,
ENSMUSG00000097042, Rpl10, Jam3, Slc30a9, Adm, G6pc3, Angel2, Gm42671, Snx1, Ormdl1, Sap130, Hspbp1, Tada1, Tada3, Dhrs7b, Tbc1d9b, Scyl1, Tmem191, Ninj1, Ppan, Gtpbp2, H4c8, Psmd10, Osbpl11, Arhgap26,
Cdc45, Dnajc19, Dennd5a, Tpm3, Gm9968, Dennd4b, Gm15902, ENSMUSG00000028700, Dtx3, Sh2b3, Timm10, Taf3, Tasp1, Gpr180, Wdr11, Copb2, Zdhhc16, Robo4, Acap2, Morn5, Rbm38, Pet117, Tmem147, Atp7b, ENSMUSG00000053656,
Igbp1, Copb1, Tns1, Armc1, Insig1, Rrn3, Mxra8, Ptpdc1, ENSMUSG00000099144, Pbx1, Tbcel, Gm29257, Znrd2, Rhob, Erlec1, Slc29a2, Piga, Nanos2, Ccdc59, Mettl16, Krt222, A130014A01Rik, Mtg2, Prex2, Grb10,
Gpt2, Tcaim, Fibin, Luc7l2, Btbd2, Prox1, Pdcd5, Fam81a, BC030343, Foxn2, Zfp825, Frmpd1os, Dmac1, Ppib, Srsf11, Ccnh, 0610009E02Rik, Cdk12, Cacul1, Tspan2, Vps72, Zfyve26, Map2k4, Gm12306, Rab11fip2,
Bcar3, Med9os, Slc25a53, Mrps15, Zfp267, Casq1, Cant1, Sbno2, ENSMUSG00000097160, Echdc3, Btg2, Ifi209, ENSMUSG00000096085, Dgke, Ksr1, Slc5a3, ENSMUSG00000099703, Gm43064, Nrp1, Ldah, Tmbim6, Gm7132, Slc12a4, Fam91a1, Gm7467,
Abtb1, Apobec3, Ccnd2, Dcaf11, Trmt11, Mrps12, Hibadh, Cep85, Pi4kb, Dclre1b, Col18a1, Ahr, Tfip11, Slc4a2, Iscu, Akip1, Stk38, Rbms2, Eme2, Rgs9, Ncald, Zc3hc1, Pwp1, Mtmr11, Strn4,
Dennd2d, Pus3, 4930503L19Rik, Lmtk2, Baz2b, Cdk5rap2, Git2, Cdc7, Qng1, Slc7a11, Trp53i11, Phf12, Myg1, Trmt44, Lmf1, Avpi1, Fgfbp1, Scamp3, Exosc1, Gyg1, Babam1, Hemk2, Ints6, Chrng, Kin,
Misfa, Pitpnm2, Tgtp1, Gucy1b1, ENSMUSG00000087433, 1110065P20Rik, Hspb2, Phtf1, Ahcyl2, Sgf29, Anapc13, Tnip1, Senp5, Rrbp1, Tmem59l, Depdc5, Cfl2, ENSMUSG00000085566, Zfyve1, Cmpk2, Ppp1r35, ENSMUSG00000096977, Prmt2ip, Rnf111, Ap1b1,
Pten, Srpk1, Tstd2, Eda2r, Ptma, Gtpbp10, Mir5123, Atp5f1d, Phaf1, Cpsf6, Pnrc1, Fgf5, Fbxl8, Pole4, Diablo, Pcnp, Vav3, Mphosph10, Gm43552, Mindy3, Daam1, Nop56, Nrm, Mettl22, Tmem107,
0610012D04Rik, Prn, Cnpy4, Arl4d, Lrwd1, Rab3ip, Dynlrb1, Nek4, Xrra1, Gm20535, Gcfc2, Smad7, Tmx2, Gm29093, Rpl13a, Nono, Nmrk1, Snhg26, Fam149a, Brat1, Dedd2, ENSMUSG00000086718, Pierce2, Gsn, Sh3glb2,
Ezh1, Zfp54, Gmppa, Gm42679, Ccdc50, Vopp1, 2010315B03Rik, Pogk, Foxn3, Tmem115, Arid4a, ENSMUSG00000097759, Tubd1, Rp31-ps19, ENSMUSG00000081436, Slu7, Etl4, Mroh8, Asap3, Efcab7, Tmem147os, Itpripl1, Slain2, Mtres1, Tram1l1,
Jade2, Dact3, Rpl29-ps1, Crat, Fbrsl1, Gm19710, Pask, Phospho2, Rgs12, Smpd4, Gm25336, 1110038F14Rik, Stag2, Dohh, Rhot2, Mef2d, Gm43075, ENSMUSG00000086698, Fn1, 1810009A15Rik, Tmem234, Rab1a, Tm2d3, Slc52a2, Nabp1,
ENSMUSG00000088617, Arl8b, Cbl, Spon2, Acot2, Ak9, ENSMUSG00000097062, Acsl3, Pnkp, Rmrp, Appl1, Dnaaf9, Kcnj15, Ganc, Adck5, Mxra7, Lrp2bp, ENSMUSG00000107288, Clock, Stx1a, Nsd3, C1galt1, Pabpc1, Tec, Wdr46,
ENSMUSG00000093294, Rrp1, Klhl23, Coq7, Gm26774, 6030407O03Rik, Tagln, Plcb4, Kdelr3, Gm14493, ENSMUSG00000102677, Mrps30, Rhou, Arfrp1, Sack1d, ENSMUSG00000097890, Wapl, Atxn3, Ybx3, Rbm20, Fundc2, Pwp2, ENSMUSG00000105729, Stam, Rpl34,
Gm21982, Kazn, Fkbp1a, Zfp105, Sat2, H2ac8, Sec61b, Fnbp1l, Cdkn1c, Pde10a, Ulk3, Btbd3, Gbp9, ENSMUSG00000036045, Cnot4, Tal1, Plxnb3, Lonp2, Lekr1, Gm42879, B4galt3, AI837181, Cmtm7, Pias2, Rps6kc1,
ENSMUSG00000096415, Atp5mg, Trub2, Irf8, Siae, Manbal, Mllt6, Plagl1, Hspa1b, Arrdc4, Tyw1, ENSMUSG00000090222, Ints5, Psmb6, Epb41l4b, 2500002B13Rik, Dnaja4, Cox6b2, Dctn1, Platr23, Srsf6, Gm16104, Tnpo3, Gm8225, Rsbn1l,
Itpkb, Alkbh4, Eif4g3, Phlpp1, Pygo2, Pex26, Fuca1, Elmo2, Ndel1, Nkrf, Ifi213, Gm14119, Prpf39, Zfp365, Fam76b, Psma2, 1700019G24Rik, Hps3, Prpf18, Mgat4b, Tmprss7, Mindy2, Mxd1, ENSMUSG00000088522, Eftud2,
Zbtb8os, Atrn, Urgcp, Ergic3, Golim4, Ndufa2, Atp5mj, Calm1, Bicd2, Tmem131l, Atl3, Scarb1, Gm38386, Samtor, Med21, Col6a2, Zc3h12c, Gopc, 5031425E22Rik, Nenf, Gm74490, Nr2c2, Sox17, Fmo5, Bclaf3,
Fitm2, Gm6034, Foxd2, Eogt, ENSMUSG00000073374, Gfm1, Sowahc, 6430573P05Rik, Cdc25b, Ptk2, Mir342, ENSMUSG00000105676, 9530052C20Rik, Zfp764l1, Gm37879, Sh2b1, Amacr, Vip, Sfpq, Gm5420, Jam2, Gm39590, Chka, Pygl, Gm10190,
Klf4, Hnrnpk, Usp10, Lamtor4, Zmym5, Rmp64, Hif3a, Lexis1, Fibp, Rtf2, Pik3ip1, St13, Mpst, ENSMUSG00000083732, Mtg1, Tenm4, Usp53, Dnajc8, Uchl5, Evl, Esm1, Psmg3, Atp5f1b, 2310001H17Rik, Trappc6b,
Eif2b3, Kirrel1, Gm43416, Ddx5, Gm21992, Hs3st1, Dnttip1, Aldoa, Pou2af3, Zxdc, Jtb, Setd3, Rbm12b2, Ndufaf5, Crlf3, Hsp90ab1, Rb1cc1, Nipsnap3b, Zfp13, Mir3154, Csnk1g1, Gadd45b, Hira, Col13a1, Pafah1b2,
Crtc1, Cacybp, Zftraf1, Eipr1, Get1, Atxn2, Gm33370, Tnfrsf1a, Ell2, Cbx2, Alg1, Habp4, Sema3e, Thap11, Chpt1, Ski, Tysnd1, Prr11, Ap3s2, Spin1, Prcc, Tomm22, Tmsb4x, Ezr, Itsn1,
Sf3a1, Tmem106b, Crem, Lrrc14, Kcne3, Imp3, Mrpl53, Rab24, Gm21969, Spata1, Pgd, Ccnjl, Zfp60, Fuz, Cs, Rps21, Trim17, Mzf1, Lama3, Cebpzos, Thap12, Tent5a, Ctr9, Gm26330, ENSMUSG00000105659,
Sav1, AI987944, Ano1, Sema3f, Polr3a, Kcnq1ot1, Ago2, Atp8b1, Fubp1, Mrgprx3-ps, Nifk, Frmd5, Foxa3, Akna, ENSMUSG00000093153, Smn1, Snhg17, Src, Akap8, Orc5, Mtfr1, Slc16a2, Smdt1, Ptgs1, Gm37399,
Iars2, Trim44, Stxbp4, Relch, Gm28052, Clic5, E230015B07Rik, Zfpl1, Tmem14a, Fam222b, ENSMUSG00000065767, Mtf2, D030047H15Rik, Tmem186, Josd2, Ube3a, Gm13286, Zfp36l1, Lonp1, ENSMUSG00000080562, Trim2, Cpsf7, Spats2, Rala, Rnf43,
Epha2, Tubb4b, Nrn1l, Fzd7, ENSMUSG00000088404, Dynlt1f, Slc30a4, Usp30, Mbip, Terf2ip, Erp29, Tmem192, Kcnab3os, Kalrn, Fmc1, ENSMUSG00000097416, Zfp710, Cep170, Acsf2, Snhg7os, Cox10, Gm29125, ENSMUSG00000102231, Tfam, Akt3,
Ufd1, Alkbh3, Neil1, Sel1l, Intu, Irag2, Nat8f1, Virma, Tcp11l2, Sik3, Tgfb2, Snord14a, Gm22857, Gm13065, Tbc1d4, Tlr4, Borcs5, Mir7648, Copg2, Hsd11b1, Hmgb2, Gm35986, Fam221a, Sinhcaf, ENSMUSG00000052426,
Hhex, Bicd1, Gm15721, Lysmd3, Taf6, Gm15912, Hapln1, Msh3, Rars2, ENSMUSG00000107372, Zc3h12a, Rccd1, Mrpl43, Prrc2c, Gm24574, Btg1, Slc19a1, Rfx7, Trim34a, Ccnt2, S100a14, Stk17b, Agtrap, Nbas, 1700006H20Rik,
Emilin1, Cse1l, Pnkd, Rpl34-ps1, Mien1, Yeats2, Ankrd12, Fgfr4, Nop9, Hsp90aa1, Hmmr, Wdhd1, Scrn3, Bmp6, Gm13067, H2-T23, Cxadr, ENSMUSG00000107061, Rpl35a, Niban2, Cyp2e1, Rarres2, Trpv2, 1700055D18Rik, Pbx2,
Dusp19, Zfp975, Calhm2, Morrbid, Crk, Ints7, Nectin4, 2810029C07Rik, Gm16701, Zfp652, Gm28036, Casc3, Ucp2, Tmc6, Pigl, Atg5, 1700039M10Rik, Tor1b, Brms1, Resf1, Arl4a, Pih1d1, ENSMUSG00000097131, Top2b, Klhdc8b,
Xrcc4, Nanp, Limd1, Dleu2, ENSMUSG00000073388, Usp35, Zfp358, Snx11, Gm43568, Kctd21, Mir7666, Hgs, Sik2, Nfs1, Arpc3, Cog8, Shc1, Ehd1, Slc66a2, Cyp4f17, Snap29, Med17, Timp3, Psmb2, Zbtb9,
Hsf3, Necap2, Abcf3, Tbx2, Rnf14, Rhbdd1, Zfp322a, Snora21, Fastkd5, Lamb1, ENSMUSG00000094959, Irf5, Mtfr1l, Paip1, Smc2os, Trim59, Gmps, Fasn, Pabpn1, Kdm5c, Il1rl2, Alg10, ENSMUSG00000097284, Zfp867, Tmem243,
Taf15, Gpsm2, Trib3, Sfxn1, Nhlrc3, Rtl8c, Armc3, Ccdc14, Tnrc6b, Dcaf10, Slc25a18, ENSMUSG00000098990, Sae1, Msx1, Nsmf, Lrrc28, Ckb, Frmd4a, Stard4, Smim29, Kdf1, Cmtr1, Cct2, Nudt9, ENSMUSG00000073867,
Chsy3, Safb, Gm26608, Phkg2, Gm15271, Cox18, Fbxl3, Plxna4, ENSMUSG00000084602, Nectin2, Rgs9bp, Gtf2e2, ENSMUSG00000098525, Neurl1a, Nqo2, Naaa, Nprl3, Rfk, Pop5, Stx5a, Gm22357, Txndc11, Ifit1bl2, Map3k2, Sfxn4,
Gm11542, Hacd2, Golt1b, Gm28042, Lrp1, ENSMUSG00000103366, Hmgb3, Zdhhc14, Nfkbie, Mief1, Mcam, Myo5c, Neu1, Elovl6, Zzef1, Adgb, Gm20587, Osbp, Ccdc82, ENSMUSG00000097314, Arl8a, Frs2, Urod, Disp2, Trp53rkb,
Bax, Nab2, Pi4ka, Micos13, Cenpk, Nsun6, Uevld, Chd8, Tsn, Map3k12, Nxt1, Pgm2l1, Rad54l2, Zcchc8, Mrpl9, Gm38144, Sumf1, 1110059E24Rik, Norad, Ndrg2, Prex1, Glt8d1, Creb3l2, Spcs1, Acbd6,
Srd5a3, Srebf1, ENSMUSG00000092686, Bud13, Zfp595, F8a, Blcap, Gm38000, Rnf26, Pttg1ip, LOC118568483, Znrf1, Gna14, Sec13, Zfp628, ENSMUSG00000074461, Mtcl2, Pstk, D330041H03Rik, Nbdy, Cgnl1, Ttpa, Axl, Tpd52, Tpd52l2,
4933439K11Rik, Gfra2, Gm15582, Ehd3, Plk4, Airn, Chmp1b2, Ddx56, ENSMUSG00000097058, Ubn1, Pacrg, Rictor, Jmjd8, Gm28096, Vars2, Gdi2, Ankrd46, Id4, Scn2a, Glce, Hdgf, Ptdss1, Cdc14a, Yif1b, Gm43623,
Ppp4c, Micu2, Strip2, Tspan9, Slc35h1, Slc25a46, Pdcl3, Klhl10, Zfp709, Poldip3, Gdpd5, Ids, Lsm2, Vps35l, Cox7b, Polr1b, Pagr1b, Kmt2c, Fbxo30, Gbp10, Ccdc181, Frem2, Oacyl, Mfng, Rps29,
Gm11961, ENSMUSG00000089525, Loxl3, Phospho1, ENSMUSG00000102881, Ttf2, Ipmk, Flcn, ENSMUSG00000074024, Tmem120a, Maff, Ncstn, Eif2b4, Iqck, Sgms1, Mta2, Mrps26, Ncoa1, Gm13052, Pcdh18, Kctd6, Creld2, Rgs19, Arl6ip1, Slc11a2,
Vegfa, Dact2, Nr1h2, Tpm1, Phactr1, Rabggta, Naxe, Myh14, Ribc1, Acad10, Armc9, Ddost, Selenoh, Yju2b, Scpep1, Zfp438, Tram1, Dimt1, Mrps34, Alg11, Fry, Pigc, Gm13565, Fmo2, Yipf3,
Dhx33, Thap4, Mkrn1, Prpf4, Pex16, Actr1a, Arhgap1, Gm28635, Herc2, AA986860, Cand1, Arl13b, Nptn, Sh3pxd2b, Rnpc3, Abcb9, ENSMUSG00000097187, ENSMUSG00000090101, Abhd15, Gm10941, Cadm1, Dnajc10, Jmy, 6430590A07Rik, 1700001G17Rik,
M1ap, Rab28, Prr5l, Zfp956, Rps13, Pgap6, Uimc1, Cfap119, Anp32a, Alkbh7, Slc24a3, ENSMUSG00000095989, Tmod1, Rad9b, Fkbp8, Clca2, Ints15, Rps6ka5, Slc7a5, Anks3, St3gal4, Cep85l, Il17ra, Epo, Mrpl30,
Med28, Pttg1, Pold3, Hsf2, Abca16, Llph, Zscan25, Trib1, Ints9, 2610008E11Rik, Akt1, Gm30648, Ncoa6, Ift27, Slc7a2, Tefm, Zfpm2, ENSMUSG00000099746, ENSMUSG00000097645, Nynrin, Znfx1, Zbtb17, ENSMUSG00000106991, Xrcc2, Ddhd2,
Gch1, Lef1os1, Bik, Gm11707, Rc3h2, Impact, Traf1, Sec24d, Hspa12b, Golga5, Cd9, Garin5a, Npm1, Gatd1, ENSMUSG00000097324, Osgin2, Prkci, Pcgf3, Ubtf, Dek, Sh3kbp1, Itpa, Ap2b1, Fbxo5, Gm42836,
Lrrc2, Myd88, Taf4, Gm11606, Rgmb, Fbxo42, Kctd13, Snord15a, Dsp, H2ac21, Mtcl1, Zfp994, Mepce, Ccni, Cyb561a3, Capn10, Tob2, Aktip, Kctd3, Zfp830, ENSMUSG00000098491, H3c11, Thap2, Tmem98, Lage3,
Ambra1, Dexi, Map3k3, Traf2, Esyt3, Med10, Dxo, Plcg1, Tctn3, Exosc5, Pabpc4, Caap1, Med8, Mgmt, Tsc22d3, Socs4, ENSMUSG00000105022, Get4, Swap70, Mbd1, Ccdc107, Galk2, Aff1, C1qbp, Zrsr2,
ENSMUSG00000087442, Pou2f1, ENSMUSG00000089131, Cct5, Gm26759, Araf, Usp6nl, Mir8101, Smtnl2, Gm7266, Nt5c3b, Mpc2, Tmem245, Srrd, Mtpap, Slc12a7, Anxa1, Sftpb, Etnk1, C530005A16Rik, Alg6, Hnrnpll, Fth1, Pip5k1a, Gm3716,
Mir5128, Alyref, Mt2, Pik3r4, Gm43837, Pld1, Pdpk1, Gm10392, Asap1, Cisd2, Tchp, Stap2, Rnaseh2a, Hnrnpa3, Sipa1l3, Plod2, Lpar1, Sh3bp5, ENSMUSG00000092816, Snhg6, Epc1, Gm26978, Hmox2, Dym, Os9,
Mfsd6l, Zmynd8, Optn, Gm20458, Alg3, 4930523C07Rik, Dhdds, Nphp1, ENSMUSG00000105834, Agpat2, Ubxn2a, Ccdc87, Dapk1, Gm37638, Gm20708, Pard3, Erh, Mtss1, Rin1, Repin1, B2m, Sephs2, Cacnb2, Gm22489, Grk2,
Clpp, Ggnbp1, Zfyve27, ENSMUSG00000086946, Secisbp2l, ENSMUSG00000086542, Gm15734, Ggta1, ENSMUSG00000070282, Gm29243, Lrrc18, Sdr39u1, Pofut2, Pmp22, Erbin, ENSMUSG00000104351, Pgam1, Anapc2, Rgs5, Vps33a, Myo7a, Appl2, Fam117a, Tgs1, Bcl2l13,
Sgpp1, Odr4, Fbxo38, Naga, Ikbkg, Wrnip1, Dpysl2, 9330151L19Rik, Galnt3, Gbp5, Zfp280b, Mfsd12, Ndufb6, Syngr2, Fanca, Hint3, Mrpl14, ENSMUSG00000097232, Plaat3, Adhfe1, Trim35, Rabl2, Mrpl24, Smco4, Phb2,
Gm16136, Gan, ENSMUSG00000092384, Rac1, Mrps17, Mtnap1, Ska3, Dot1l, Rasl11a, Arl10, Snx32, Eaf2, Uba3, Rad23a, Il6ra, Kif20b, Ctse, Polr1f, Crls1, U2af1, Tk2, Tmod3, Ncoa2, Pdp2, Uqcrq,
Sema4d, Tlcd2, Wdr90, Rps19, Dusp15, Sema4c, Czib, ENSMUSG00000088085, Rpp21, Grem2, Arhgef1, Mir675, Slc2a1, Txndc16, Proser1, Rps15, Acat1, Mfsd4b3-ps, Lnpk, Gm9917, Stk10, Rab21, Mir5136, Krt8, Hyou1,
Atg4d, Thg1l, Gm49342, Ube2s, Tbc1d1, Coq5, Kcnj2, Erg, Rif1, C5ar2, Pofut4, Fam171a2, Zhx1, Gm43797, Nwd1, Nae1, Tmem144, Zdhhc5, Ppp1r8, Birc3, Fkbp10, Irgm1, Mocs3, Haus6, Zfp622
